Set: GOBP_REGULATION_OF_LYMPHOCYTE_ACTIVATION
Species: Homo sapiens
Database: MSigDB 2026.2.Hs, GO biological process
Description: regulation of lymphocyte activation
Exact source: GO:0051249

Members (452):
ABL1, ABL2, ACTB, ACTL6A, ACTL6B, ADAM8, AGER, AHR, AIF1, AKIRIN2, AKT1, AMBRA1, ANXA1, AP3B1, ARG1, ARG2, ARID1A, ARID1B, ARID2, ASCL2, ATM, AXL, B2M, BANK1, BATF,
BCL2, BCL6, BMI1, BMP4, BRD2, BRD4, BRD7, BTK, BTLA, BTN2A2, CAMK4, CARD11, CAV1, CBFB, CBL, CBLB, CCDC88B, CCL19, CCL2, CCL21, CCL5, CCR2, CCR7, CD160, CD19,
CD1D, CD2, CD209, CD22, CD24, CD27, CD274, CD276, CD28, CD300A, CD320, CD38, CD3E, CD4, CD40LG, CD46, CD47, CD5, CD55, CD6, CD69, CD70, CD74, CD80, CD81,
CD86, CDKN2A, CEBPB, CHRNB2, CLC, CLCF1, CLEC12A, CLEC7A, CLECL1, CLNK, CLPTM1, CR1, CRTAM, CSK, CTLA4, CTSG, CUL4A, CUL4B, CYRIB, DAPL1, DCAF15, DDA1, DDB1, DDRGK1, DLG5,
DOCK8, DPP4, DUSP10, DUSP3, EBI3, EP300, EPHB2, EPO, FADD, FANCA, FBXO38, FCGR2B, FCGR3A, FCHO1, FCRL3, FGF10, FGL1, FGR, FLOT2, FLT3LG, FOXJ1, FOXN1, FOXO3, FOXP3, FYN,
GAL, GAS6, GATA3, GLI2, GLI3, GLMN, GNRH1, GPNMB, GPR183, GPR65, HAVCR2, HFE, HHLA2, HLA-A, HLA-DMA, HLA-DMB, HLA-DOA, HLA-DOB, HLA-DPA1, HLA-DPB1, HLA-DQA1, HLA-DQA2, HLA-DQB1, HLA-DQB2, HLA-DRA,
HLA-DRB1, HLA-DRB3, HLA-DRB4, HLA-DRB5, HLA-E, HLA-G, HMCES, HMGB1, HSPD1, HSPH1, ICOS, ICOSLG, ID2, IFNA2, IFNB1, IFNL1, IGF1, IGF2, IGFBP2, IHH, IKZF3, IL10, IL12A, IL12B, IL12RB1,
IL12RB2, IL13, IL15, IL18, IL1A, IL1B, IL2, IL21, IL23A, IL23R, IL27, IL27RA, IL2RA, IL2RG, IL36B, IL4, IL4I1, IL5, IL6, IL6ST, IL7, IL7R, ILDR2, INHA, INHBA,
INPP5D, IRF1, IRF4, IRS2, JAK2, JAK3, JUNB, KAT2A, KAT5, KCNK18, KLHL22, KLHL25, KLRC1, KLRC2, KLRC3, KLRC4-KLRK1, KLRD1, KLRK1, KMT5B, KMT5C, LAG3, LAPTM5, LAT, LAX1, LCK,
LEF1, LEP, LGALS1, LGALS3, LGALS9, LGALS9B, LGALS9C, LILRB1, LILRB2, LILRB4, LOXL3, LST1, LYN, MAD2L2, MALT1, MAP3K8, MAPK8IP1, MDK, MEF2C, METTL14, METTL3, MICA, MIF, MIR130A, MIR181C,
MIR185, MIR21, MIR27A, MIR30B, MLH1, MMP14, MNDA, MPL, MSH2, MTOR, MZB1, NCK1, NCK2, NCKAP1L, NEDD9, NFAM1, NFATC2, NFKBID, NFKBIZ, NKAP, NLRP3, NOD2, NR5A2, OPA1, PAG1,
PARP3, PAXIP1, PBRM1, PCID2, PCK1, PDCD1, PDCD1LG2, PDPK1, PHF10, PIBF1, PIK3CD, PIK3R6, PLA2G2A, PLA2G2D, PLA2G2F, PLA2G5, PMS2, PNP, PPP2R3C, PPP3CA, PRDM1, PRELID1, PRKAA1, PRKAR1A, PRKCQ,
PRKCZ, PRKDC, PRLR, PRNP, PSG9, PSMA1, PSMA2, PSMA3, PSMA4, PSMA5, PSMA6, PSMA7, PSMB1, PSMB10, PSMB2, PSMB3, PSMB4, PSMB8, PSMB9, PTPN11, PTPN2, PTPN22, PTPN6, PTPRC, PYCARD,
RAC2, RAG1, RAG2, RARA, RASAL3, RASGRP1, RBX1, RC3H1, RC3H2, RHOA, RHOH, RIF1, RIPK3, RIPOR2, RUNX1, RUNX3, SAMSN1, SART1, SASH3, SCRIB, SDC4, SFRP1, SH3KBP1, SH3RF1, SHH,
SHLD1, SHLD2, SHLD3, SIRPA, SIRPB1, SIRPG, SIT1, SLAMF1, SLAMF8, SLC15A4, SLC4A2, SLC7A1, SMAD7, SMARCA2, SMARCA4, SMARCB1, SMARCC1, SMARCC2, SMARCD1, SMARCD2, SMARCD3, SMARCE1, SOCS1, SOCS5, SOD1,
SOX11, SOX12, SOX13, SOX4, SPI1, SPINK5, SPN, SRC, STAT5A, SUPT6H, SYK, TAC1, TACR1, TARM1, TBX21, TCF3, TCF7, TESPA1, TFRC, TGFB1, TGFBR2, THEMIS2, THY1, TIGIT, TIPE2,
TIRAP, TLR9, TMEM131L, TMIGD2, TNFAIP3, TNFRSF13B, TNFRSF13C, TNFRSF14, TNFRSF1B, TNFRSF21, TNFRSF4, TNFSF11, TNFSF13, TNFSF13B, TNFSF14, TNFSF18, TNFSF4, TNFSF8, TNFSF9, TNIP2, TOX, TP53BP1, TRAF6, TWSG1, TYK2,
TYROBP, UFL1, VAV1, VAV3, VCAM1, VNN1, VSIG4, VSIR, VTCN1, XBP1, XCL1, XRCC6, YES1, YWHAG, ZAP70, ZBTB1, ZBTB16, ZBTB7B, ZC3H12A, ZC3H8, ZFP36L1, ZFP36L2, ZMIZ1, ZNF335, ZNF683,
ZP3, ZP4
